Organism: Mus musculus
Source: miEAA, miRWalk GO mature

microRNAs (15):
mmu-miR-7b-5p mmu-miR-26a-5p mmu-miR-324-3p mmu-miR-340-5p mmu-miR-15a-5p mmu-miR-149-5p mmu-miR-301b-3p mmu-miR-425-5p mmu-miR-223-3p mmu-miR-24-3p mmu-let-7b-5p mmu-miR-297a-5p mmu-miR-19b-3p mmu-miR-362-5p mmu-miR-155-5p

microRNA set: GO0030118 clathrin coat
